Disease: Stiff-Person syndrome
Species: Homo sapiens
Database: Alliance of Genome Resources disease annotations
Description: A movement disease that is of unknown etiology characterized by progressive rigidity.
Identifier: DOID:13366
Synonyms: congenital stiff-man syndrome; congenital stiff-person syndrome; familial startle disease; hereditary hyperekplexia; Moersch Woltmann Syndrome; SPS
Parent terms: is a hyperekplexia; is a syndrome; is a spinal cord disease; is a autoimmune disease of the nervous system; is a movement disease
Evidence codes: IDA direct assay; IEA electronic annotation

Associated genes (3):
- GAD2 (glutamate decarboxylase 2): implicated via orthology, IEA based on Gad2 (Mmu)
- HSD17B4 (hydroxysteroid 17-beta dehydrogenase 4): implicated, IDA PMID:12225901
- TRAK1 (trafficking kinesin protein 1): implicated via orthology, IEA based on Trak1 (Mmu)
